# THAP12 (THAP domain containing 12)

Organism: Homo sapiens
Source: ChEA3, GTEx co-expression library
Content: the 300 genes whose expression follows the factor's most closely across GTEx samples

Co-expressed genes (300):
SEL1L, BCAT1, PRDX4, ALG5, ERP27, SEC63, ZNF22, NR5A2, TMED11P, RBPJL, ALDH1L2, SERPINI2, CTRC, SYCN, RHOXF1P1, MAN1A2, CPB1, AMY2B, KLK1, TRAM1, CTRL, KIRREL2, AQP12B, TMEM97, CEL,
CELA2B, CELA3A, CPA2, FKBP11, PLA2G1B, PRSS1, TRIP11, SPINK1, CLPS, EDEM3, PNLIP, CELA2A, LINC00339, CTRB1, BFAR, TPST2, SPCS3, AMY2A, PIKFYVE, GUCA1C, ALG2, PNLIPRP1, CFTR, EIF4EBP1, RIOK2,
SLC33A1, SLC43A1, UGGT1, PDX1, LRRC59, CELA3B, C6orf120, TMEM39A, ANXA4, PRSS3, BIRC2, SCTR, CPA1, LTN1, SSR3, PABPC4, UTP23, PTF1A, PDCD2, FBXW12, FBXO4, SRM, LINC01829, TMED6, ELAC1,
ERO1B, CTRB2, SLC30A5, UFM1, TMEM52, RRS1, OR6M1, CELP, PDIA2, SRPRA, PYCR1, ZSCAN2, AQP12A, CLCC1, SAV1, RSL1D1, AMY1B, TRIAP1, LHFPL5, CCNG1, INS, N4BP2, TMED10, SSR1, SRPRB,
ARL5C, DTWD1, EGF, EEF1AKMT3, SRP72, TIMM9, SLC38A5, AQP8, PGM3, ODR4, OR6T1, BICC1, MCFD2, LINC01625, GVQW3, ARPIN, TMED2, MNX1-AS2, TATDN1, SSR2, PSEN2, SLC39A5, FAIM, PCMTD1, SEC11A,
RMP64, TEX11, GP2, GRB10, C2CD4B, STT3A, APPL1, FNDC3B, SLC30A6, GATC, UFL1, CYB5R5, SCFD1, LARS1, GPHA2, NAA16, FKTN, LGALS2, RRBP1, BACE1, KCNK16, IQCH-AS1, SLC16A12, PRRC1, OR10G4,
IFT20, ERLIN2, UBE2R2-AS1, EPRS1, TNPO1, KCNMB3, NOB1, MAK16, XPNPEP1, SLC35B2, RXYLT1, ABCE1, CDRT15P3, UTP20, ARSL, EIF2A, EIF3A, UBXN4, ALG1, SEC61A1, FAM87A, PLPP5, ZNF485, SLC35B3, NLE1,
METAP1D, FAM114A2, EPB41L4B, SND1, SUCO, UBA5, WARS2, IBTK, LRSAM1, KCTD14, LARP1, FOXP4-AS1, PSMD6, ARFGAP3, ZNF239, MNX1, TDH, SRFBP1, DAP, LMAN1, SEC61B, SH3BP4, CYP20A1, DDOST, ARCN1,
GOLGA5, HERPUD1, SLC30A8, CLPSL2, PIGM, NPHS1, PMM2, LMF2, GCG, DOLK, B3GALNT2, TMX3, SLC25A21-AS1, AGPS, GNPNAT1, UTP14A, REG1A, CDV3, ICE1, YTHDF3, RNF186, GLP1R, TIMCC, CFTR-AS1, SDAD1,
BHLHA15, FUT1, METTL1, ZZZ3, ANKRD28, CUZD1, DNAJC3, CHAMP1, RFT1, MPV17L, TSEN2, ALG11, TTC17, FAM3B, MAP10, DNAJC24, HEATR1, ARHGAP18, TEX261, ERLEC1, ZNF501, NOMO1, MDM2, XPOT, NOMO2,
NIFK, DDX42, DHX33, SUMF2, RPF2, CCNJ, SLC35E1, TM9SF1, FLRT2, ANKRD62, LINC01376, ZNF765, SLC4A4, SLC30A2, SEC31A, RHOBTB3, TAS2R41, LINC01237, BAIAP2, MIA3, IL22RA1, GUSBP5, TC2N, NRIP1, NOPCHAP1,
HOXC8, SLC35G1, OR4D5, AMY1A, HOMER2, EEF1B2, ADM2, SEC23IP, SPSB4, RGS12, ZNF215, ZNF496, FAM24B, RFC1, COA7, SIM1, YIPF5, FUCA2, IARS1, FNDC3A, SURF4, UTP14C, AGAP5, FANCF, TRMT5
